# Oligohydramnios

Organism: Homo sapiens
Source: Harmonizome dataset DisGeNET Gene-Phenotype Associations
Set type: phenotype
Association: gene-phenotype associations curated from genetic association studies
Measurement: genetic association by data aggregation from genome-wide association and other genetic association studies

A placenta disease that is characterized by a deficiency of amniotic fluid sometimes resulting in an embryonic defect through adherence between embryo and amnion. (Human Disease Ontology, DOID_12215)

Genes (127):
DYNC2H1, FBN1, GMPPB, BRCA2, ERCC4, POR, FANCF, BRIP1, UBE2T, ALB, NPHP3, WDPCP, CC2D2A, RFWD3, SEC24D, EBF3, AGT, PIGY, FANCE, PDSS2, AMER1, COQ7, MYH3, LIFR, CHRM3,
RPGRIP1L, REN, FANCM, BNC2, FARSB, GREB1L, DONSON, INVS, FANCC, MKS1, FBLN5, MAD2L2, TRIP4, CSPP1, CEP290, PIGO, ALX4, ITGA8, TCTN2, PIGV, KIF14, FANCB, HBA2, WDR73, PBX1,
ARID1A, BRCA1, PGAP2, TMEM67, SLC20A2, LARS2, DHPS, B9D2, RAD51, FANCG, PKHD1, WNT4, AGTR1, CERT1, TMEM216, ASCL1, HNF1B, PIGW, DOCK6, RAD51C, MBTPS2, ADNP, FANCI, ACE, PDPN,
COQ2, RPGRIP1, HBA1, OSGEP, RET, PDGFRB, SLX4, COG5, NEK8, TXNDC15, GLI3, C1QBP, TMEM231, PDGFRA, PDGFA, ATRX, XRCC2, GCDH, MAGEL2, POMT1, PGAP3, OPHN1, PLAGL1, ERGIC1, DHCR7,
PHOX2B, PDGFB, ATP5F1D, TCTN3, PUF60, GATA6, EXOSC9, FGF20, NEK9, BUB1B, TALDO1, PALB2, TMEM107, B9D1, LHX1, BMPER, ALG8, TMEM70, HSPA9, PIGL, FANCD2, UBE2A, FANCL, FANCA, SLC25A24,
CEP55, NALCN

Link: https://www.disgenet.org/browser/0/1/0/C0079924
